Gene set: ca9
Organism: Homo sapiens
Source: Harmonizome dataset GeneRIF Biological Term Annotations
Set type: biological term
Association: gene-biological term associations from literature-supported statements describing functions of genes
Measurement: association by literature curation
carbonic anhydrase IX. Carbonic anhydrases (CAs) are a large family of zinc metalloenzymes that catalyze the reversible hydration of carbon dioxide. They participate in a variety of biological processes, including respiration, calcification, acid-base balance, bone resorption, and the formation of aqueous humor, cerebrospinal fluid, saliva, and gastric acid. They show extensive diversity in tissue distribution and in their subcellular localization. CA IX is a transmembrane protein and is one of only two tumor-associated carbonic anhydrase isoenzymes known. It is expressed in all clear-cell renal cell carcinoma, but is not detected in normal kidney or most other normal tissues. It may be involved in cell proliferation and transformation. This gene was mapped to 17q21.2 by fluorescence in situ hybridization, however, radiation hybrid mapping localized it to 9p13-p12. [provided by RefSeq, Jun 2014] (NCBI Entrez Gene Database, 768)

Genes (16):
- CA9 (carbonic anhydrase 9)
- CD44 (CD44 molecule (IN blood group))
- CRP (C-reactive protein)
- CXCR4 (C-X-C motif chemokine receptor 4)
- DKK1 (dickkopf Wnt signaling pathway inhibitor 1)
- EPAS1 (endothelial PAS domain protein 1)
- HIF1A (hypoxia inducible factor 1 subunit alpha)
- IGF2BP3 (insulin like growth factor 2 mRNA binding protein 3)
- KDR (kinase insert domain receptor)
- LOX (lysyl oxidase)
- MKI67 (marker of proliferation Ki-67)
- PCNA (proliferating cell nuclear antigen)
- SLC2A1 (solute carrier family 2 member 1)
- SPP1 (secreted phosphoprotein 1)
- TP53 (tumor protein p53)
- VEGFA (vascular endothelial growth factor A)
